Organism: Rattus norvegicus
Source: Rat Genome Database disease ontology annotations
Evidence codes: ISO sequence orthology

Genes annotated directly (1):
- Ccn2 (cellular communication network factor 2): ISO from OMIM

Disease: kyphomelic dysplasia
A bone remodeling disease characterized by bowing of the limbs, primarily affecting the femurs that has material basis in homozygous mutation in the CCN2 gene on chromosome 6q23.
Identifier: DOID:0061155
Synonyms: congenital bowing with short bones; KMD; pseudocampomelia
Parent terms: is a autosomal recessive disease; is a bone remodeling disease; is a bone development disease; is a Multiple Abnormalities
